Organism: Homo sapiens
Source: Harmonizome dataset ENCODE Transcription Factor Targets (part 2 of 4)
Set type: transcription factor
Association: target gene-transcription factor associations by binding of transcription factor near transcription start site of gene
Measurement: transcription factor DNA-binding by ChIP-seq

Genes, continued:
DHX16, DHX29, DHX30, DHX33, DHX34, DHX35, DHX36, DHX37, DHX38, DHX40, DHX57, DHX58, DHX8, DHX9, DIABLO, DIAPH1, DIAPH3, DICER1, DICER1-AS1, DIDO1, DIMT1, DIO2, DIP2A, DIP2B, DIPK1A,
DIPK1B, DIPK2A, DIS3, DIS3L, DIS3L2, DISP3, DIXDC1, DKC1, DKFZp434L192, DKK2, DKKL1, DLAT, DLD, DLEU1, DLEU2, DLEU7, DLG1, DLG2, DLG5, DLGAP4, DLGAP5, DLK1, DLK2, DLL1, DLL3,
DLL4, DLST, DLX1, DLX2, DMAC2, DMAC2L, DMAP1, DMBX1, DMC1, DMPK, DMRT1, DMRT3, DMRTB1, DMRTC2, DMTF1, DMTN, DMWD, DMXL1, DMXL2, DNA2, DNAAF1, DNAAF11, DNAAF19, DNAAF2, DNAAF3,
DNAAF4-CCPG1, DNAAF5, DNAAF6, DNAAF8, DNAAF9, DNAH1, DNAH12, DNAH14, DNAH3, DNAH7, DNAI1, DNAI2, DNAI7, DNAJA1, DNAJA2, DNAJA3, DNAJB1, DNAJB11, DNAJB12, DNAJB14, DNAJB2, DNAJB4, DNAJB6, DNAJB7, DNAJB9,
DNAJC1, DNAJC10, DNAJC11, DNAJC12, DNAJC13, DNAJC14, DNAJC15, DNAJC16, DNAJC17, DNAJC19, DNAJC2, DNAJC21, DNAJC22, DNAJC24, DNAJC25, DNAJC25-GNG10, DNAJC27, DNAJC27-AS1, DNAJC28, DNAJC3, DNAJC30, DNAJC4, DNAJC5, DNAJC5G, DNAJC6,
DNAJC7, DNAJC8, DNAJC9, DNAJC9-AS1, DNAL1, DNALI1, DNASE1, DNASE1L3, DNASE2, DND1, DNLZ, DNM1, DNM1L, DNM2, DNM3OS, DNMBP, DNMT1, DNMT3A, DNMT3B, DNMT3L, DNPEP, DNPH1, DNTTIP1, DNTTIP2, DOC2A,
DOCK11, DOCK2, DOCK4, DOCK5, DOCK7, DOCK8, DOCK8-AS1, DOCK9, DOHH, DOK1, DOK2, DOK3, DOK4, DOK5, DOLK, DOLPP1, DONSON, DOP1A, DOP1B, DORIP1, DOT1L, DPAGT1, DPCD, DPEP2, DPEP3,
DPF2, DPF3, DPH1, DPH2, DPH3, DPH5, DPH6, DPH7, DPM1, DPM2, DPM3, DPP10, DPP3, DPP8, DPP9, DPPA2, DPPA3, DPPA4, DPPA5, DPY19L1, DPY19L2, DPY19L2P3, DPY19L3, DPY19L4, DPY30,
DPYD, DPYSL2, DPYSL3, DPYSL5, DR1, DRAM1, DRAM2, DRAP1, DRAXIN, DRC10, DRC12, DRC2, DRC4, DRC7, DRC8, DRC9, DRD1, DRD2, DRG1, DRG2, DROSHA, DSC2, DSCC1, DSCR4, DSCR8,
DSCR9, DSE, DSEL, DSG2, DSN1, DSTN, DSTYK, DTD1, DTD2, DTL, DTNB, DTNBP1, DTWD1, DTWD2, DTX3, DTX4, DTYMK, DUOXA1, DUS1L, DUS2, DUS3L, DUS4L, DUSP1, DUSP10, DUSP11,
DUSP12, DUSP13B, DUSP14, DUSP16, DUSP18, DUSP19, DUSP2, DUSP22, DUSP23, DUSP28, DUSP3, DUSP4, DUSP5, DUSP8, DUT, DVL1, DVL2, DVL3, DXO, DYM, DYNC1H1, DYNC1I2, DYNC1LI1, DYNC1LI2, DYNC2LI1,
DYNLL1, DYNLRB1, DYNLT1, DYRK1A, DYRK2, DYRK3, DYSF, DZANK1, DZIP1L, DZIP3, E2F1, E2F2, E2F3, E2F4, E2F5, E2F6, E2F7, E2F8, E4F1, EAF1, EAF2, EAPP, EARS2, EBAG9, EBF1,
EBF2, EBI3, EBNA1BP2, EBP, EBPL, ECD, ECE1, ECE2, ECH1, ECHDC1, ECHDC2, ECHS1, ECI1, ECI2, ECM1, ECM2, ECSIT, ECT2, EDARADD, EDC3, EDC4, EDEM1, EDEM2, EDEM3, EDF1,
EDN1, EDRF1, EEA1, EED, EEF1A1, EEF1AKMT1, EEF1AKMT2, EEF1AKMT3, EEF1B2, EEF1D, EEF1E1, EEF1E1-BLOC1S5, EEF1G, EEF2, EEF2K, EEFSEC, EEIG1, EEIG2, EEPD1, EFCAB11, EFCAB12, EFCAB13, EFCAB14, EFCAB6, EFCAB7,
EFCAB9, EFEMP2, EFHC2, EFHD1, EFL1, EFNA3, EFNA4, EFNA5, EFNB1, EFNB2, EFR3A, EFR3B, EFTUD2, EGFL7, EGLN1, EGLN2, EGLN3, EGOT, EGR1, EGR2, EGR3, EGR4, EHBP1, EHBP1L1, EHD1,
EHD2, EHD3, EHD4, EHF, EHHADH, EHMT1, EHMT2, EI24, EID1, EID2, EID2B, EIF1, EIF1AD, EIF1AX, EIF1B, EIF2A, EIF2AK1, EIF2AK2, EIF2AK3, EIF2AK4, EIF2B1, EIF2B3, EIF2B4, EIF2B5, EIF2D,
EIF2S1, EIF2S2, EIF2S3, EIF3A, EIF3B, EIF3C, EIF3D, EIF3E, EIF3F, EIF3G, EIF3H, EIF3J, EIF3K, EIF3L, EIF3M, EIF4A1, EIF4A2, EIF4A3, EIF4B, EIF4E, EIF4E2, EIF4EBP1, EIF4EBP2, EIF4EBP3, EIF4ENIF1,
EIF4G1, EIF4G2, EIF4G3, EIF4H, EIF5, EIF5A, EIF5B, EIF6, ELAC1, ELAC2, ELANE, ELAPOR1, ELAPOR2, ELAVL1, ELAVL2, ELAVL3, ELF1, ELF3, ELF4, ELF5, ELK3, ELK4, ELL, ELL2, ELL3,
ELMO1, ELMO2, ELMOD2, ELMOD3, ELN, ELOF1, ELOVL1, ELOVL2, ELOVL3, ELOVL4, ELOVL5, ELOVL6, ELOVL7, ELP1, ELP2, ELP3, ELP4, ELP5, ELP6, EMB, EMC1, EMC10, EMC3, EMC4, EMC6,
EMC7, EMC8, EMC9, EMD, EME1, EME2, EMG1, EMILIN2, EML2, EML3, EML4, EML5, EMP1, EMP3, EMX2, EN1, ENC1, ENDOG, ENDOV, ENKD1, ENKUR, ENO1, ENO1-AS1, ENO2, ENO3,
ENOPH1, ENOX2, ENPP2, ENPP6, ENSA, ENTHD1, ENTPD1, ENTPD3, ENTPD3-AS1, ENTPD4, ENTPD5, ENTPD6, ENTPD7, ENTR1, ENTREP3, ENY2, EOGT, EOLA1, EOLA2, EOMES, EP300, EP400, EP400P1, EPAS1, EPB41,
EPB41L2, EPB41L4A, EPB41L4A-AS1, EPB41L4B, EPB41L5, EPB42, EPC1, EPC2, EPCAM, EPCIP-AS1, EPDR1, EPG5, EPGN, EPHA1, EPHA2, EPHA4, EPHA6, EPHB1, EPHB2, EPHB3, EPHB4, EPHB6, EPHX1, EPHX2, EPM2A,
EPM2AIP1, EPN1, EPN2, EPO, EPOR, EPRS1, EPS15, EPS15L1, EPS8, EPSTI1, ERAL1, ERAP1, ERAS, ERBB2, ERBB3, ERBIN, ERC1, ERCC1, ERCC2, ERCC3, ERCC4, ERCC5, ERCC6, ERCC6L, ERCC6L2,
ERCC6L2-AS1, ERCC8, EREG, ERF, ERG28, ERGIC1, ERGIC3, ERH, ERI1, ERI2, ERI3, ERICH1, ERICH4, ERICH6, ERICH6B, ERLEC1, ERLIN1, ERLIN2, ERMAP, ERMARD, ERMN, ERMP1, ERN1, ERO1A, ERO1B,
ERP27, ERP29, ERP44, ERRFI1, ERV3-1, ERVFRD-1, ERVK13-1, ERVV-2, ESAM, ESCO1, ESCO2, ESD, ESM1, ESPL1, ESPN, ESR1, ESR2, ESRP1, ESRP2, ESRRA, ESS2, ESX1, ESYT1, ESYT2, ETAA1,
ETF1, ETFA, ETFB, ETFDH, ETFRF1, ETHE1, ETNK1, ETNPPL, ETS1, ETS2, ETV1, ETV2, ETV3, ETV4, ETV5, ETV6, EVA1B, EVC, EVI2A, EVI2B, EVI5, EVI5L, EVPLL, EVX1, EVX2,
EWSR1, EXD1, EXD2, EXD3, EXO1, EXO5, EXOC1, EXOC2, EXOC3, EXOC3-AS1, EXOC3L1, EXOC3L4, EXOC4, EXOC5, EXOC6B, EXOC8, EXOG, EXOSC1, EXOSC10, EXOSC2, EXOSC3, EXOSC4, EXOSC5, EXOSC6, EXOSC7,
EXOSC8, EXOSC9, EXPH5, EXT1, EXT2, EXTL1, EXTL2, EXTL3, EYA1, EYA3, EZH1, EZH2, EZR, F11R, F2R, F2RL2, F2RL3, F3, F5, F9, FAAH2, FAAP100, FAAP20, FAAP24, FABP12,
FABP5P3, FABP6, FADD, FADS1, FADS2, FADS3, FADS6, FAF1, FAF2, FAH, FAHD1, FAHD2A, FAIM, FAM107B, FAM110A, FAM110D, FAM111A, FAM114A2, FAM117A, FAM117B, FAM120A, FAM120B, FAM124B, FAM131A, FAM131C,
FAM133B, FAM135A, FAM13A, FAM13B, FAM13C, FAM149B1, FAM151A, FAM151B, FAM156A, FAM161A, FAM161B, FAM162A, FAM162B, FAM167A, FAM167B, FAM168A, FAM168B, FAM169A, FAM169BP, FAM170B, FAM171A1, FAM171A2, FAM174A, FAM174B, FAM174C,
FAM177B, FAM184A, FAM184B, FAM185A, FAM186A, FAM187B, FAM193B, FAM194C, FAM199X, FAM204A, FAM20B, FAM216A, FAM217B, FAM219A, FAM219B, FAM220A, FAM222A, FAM222B, FAM227B, FAM229B, FAM234A, FAM234B, FAM241A, FAM24A, FAM24B,
FAM24B-CUZD1, FAM32A, FAM3A, FAM3C, FAM43A, FAM43B, FAM47E, FAM53A, FAM53B, FAM53C, FAM76A, FAM76B, FAM78A, FAM78B, FAM81B, FAM86B1, FAM86C1P, FAM86EP, FAM89A, FAM89B, FAM8A1, FAM90A1, FAN1, FANCA, FANCB,
FANCC, FANCD2, FANCD2OS, FANCE, FANCG, FANCI, FANCL, FANCM, FANK1, FAR1, FARP1, FARS2, FARSA, FARSB, FAS, FAS-AS1, FASN, FASTK, FASTKD1, FASTKD2, FASTKD3, FASTKD5, FAT1, FAU, FAXDC2,
FBF1, FBL, FBLIM1, FBLN1, FBN1, FBN3, FBXL12, FBXL13, FBXL14, FBXL15, FBXL16, FBXL17, FBXL18, FBXL19, FBXL19-AS1, FBXL2, FBXL20, FBXL22, FBXL3, FBXL4, FBXL5, FBXL6, FBXL8, FBXL9P, FBXO10,
FBXO11, FBXO15, FBXO2, FBXO21, FBXO22, FBXO24, FBXO25, FBXO27, FBXO28, FBXO3, FBXO30, FBXO31, FBXO33, FBXO34, FBXO36, FBXO38, FBXO4, FBXO42, FBXO43, FBXO44, FBXO45, FBXO46, FBXO47, FBXO48, FBXO5,
FBXO6, FBXO7, FBXO8, FBXO9, FBXW10, FBXW11, FBXW2, FBXW4, FBXW5, FBXW7, FBXW8, FBXW9, FCER2, FCF1, FCGR2A, FCGRT, FCHO1, FCHO2, FCHSD2, FCMR, FCN3, FCRL1, FCRL5, FCRLA, FCRLB,
FCSK, FDFT1, FDPS, FDX1, FDX2, FDXACB1, FDXR, FECH, FEM1A, FEM1B, FEM1C, FEN1, FER, FER1L4, FER1L5, FERMT2, FERMT3, FERRY3, FES, FEZ1, FEZ2, FEZF1, FFAR1, FFAR2, FGD2,
FGD6, FGF1, FGF11, FGF12, FGF13, FGF17, FGF18, FGF2, FGF21, FGF5, FGF7, FGF8, FGF9, FGFBP2, FGFBP3, FGFR1, FGFR1OP2, FGFR3, FGFR4, FGFRL1, FGGY, FGL2, FGR, FH, FHAD1,
FHDC1, FHIP1A, FHIP1B, FHIP2A, FHIP2B, FHIT, FHL1, FHL3, FHOD1, FHOD3, FIBCD1, FIBP, FICD, FIG4, FIGNL1, FIMP1, FIP1L1, FIRRM, FIS1, FITM2, FIZ1, FJX1, FKBP10, FKBP14, FKBP15,
FKBP1A, FKBP1A-SDCBP2, FKBP2, FKBP3, FKBP4, FKBP5, FKBP7, FKBP8, FKBP9, FKBPL, FKRP, FKTN, FLAD1, FLCN, FLI1, FLII, FLJ13224, FLJ21408, FLJ22184, FLJ25758, FLJ30679, FLJ33534, FLJ36000, FLJ37035, FLJ40194,
FLJ41941, FLJ42102, FLJ42351, FLJ44511, FLNA, FLNB, FLNC, FLOT2, FLT1, FLT3, FLT3LG, FLVCR1, FLVCR1-DT, FLVCR2, FLYWCH1, FLYWCH2, FMC1, FMN1, FMNL1, FMNL2, FMNL3, FMO4, FMR1, FMR1NB, FN1,
FN3KRP, FNBP1L, FNBP4, FNDC11, FNDC3A, FNDC3B, FNDC4, FNDC5, FNDC7, FNDC9, FNIP1, FNIP2, FNTA, FNTB, FOCAD, FOS, FOSB, FOSL1, FOSL2, FOXA1, FOXA2, FOXA3, FOXC1, FOXD1, FOXD2,
FOXD3, FOXG1, FOXH1, FOXJ2, FOXJ3, FOXK1, FOXK2, FOXL2, FOXL2NB, FOXM1, FOXN2, FOXN3, FOXN4, FOXO1, FOXO3, FOXP1, FOXP3, FOXP4, FOXR1, FOXRED1, FOXS1, FPGS, FPR3, FRA10AC1, FRAS1,
FRAT1, FRAT2, FREM3, FRG1, FRG1BP, FRK, FRMD4B, FRMD6-AS1, FRMD8, FRMPD2, FRRS1, FRS2, FRS3, FRYL, FRZB, FSAF1, FSBP, FSCN1, FSD1, FSD1L, FSD2, FSIP1, FST, FSTL4, FTCD,
FTCDNL1, FTH1, FTL, FTO, FTSJ1, FTSJ3, FTX, FUBP1, FUBP3, FUCA1, FUCA2, FUNDC1, FUNDC2, FUNDC2P2, FURIN, FUS, FUT1, FUT2BP, FUT3, FUT4, FUT6, FUT8, FUZ, FXN, FXR1,
FXR2, FXYD3, FXYD4, FXYD5, FXYD7, FYB1, FYB2, FYCO1, FYN, FYTTD1, FZD1, FZD10, FZD2, FZD3, FZD4, FZD5, FZD7, FZD9, FZR1, G0S2, G2E3, G3BP1, G3BP2, G6PC1, G6PC3,
G6PD, GAA, GAB1, GAB2, GABARAP, GABARAPL1, GABARAPL2, GABBR1, GABBR2, GABPA, GABPB1, GABPB1-IT1, GABPB2, GABRA1, GABRA5, GABRB2, GABRE, GAD1, GAD2, GADD45A, GADD45B, GADD45G, GADD45GIP1, GAK, GAL3ST2,
GAL3ST3, GAL3ST4, GALC, GALE, GALK1, GALK2, GALM, GALNS, GALNT1, GALNT10, GALNT11, GALNT12, GALNT18, GALNT2, GALNT3, GALNT4, GALNT5, GALNT6, GALNT7, GALR2, GALT, GAMT, GAN, GANAB, GANC,
GAPDH, GAPVD1, GAR1, GAREM1, GAREM2, GARIN2, GARIN5A, GARIN5B, GARRE1, GARS1, GART, GAS1, GAS2, GAS2L1, GAS2L2, GAS2L3, GAS5, GAS7, GATA1, GATA3, GATA6, GATAD1, GATAD2A, GATAD2B, GATB,
GATC, GATD1, GATD3, GATM, GBA1, GBA1LP, GBA2, GBE1, GBF1, GBGT1, GBP1, GBP2, GBP3, GBP4, GBP6, GBP7, GBX1, GCAT, GCC1, GCC2, GCDH, GCFC2, GCH1, GCHFR, GCKR,
GCLC, GCLM, GCN1, GCNA, GCNT1, GCNT2, GCSAM, GCSH, GDA, GDAP1, GDAP1L1, GDAP2, GDE1, GDF1, GDF15, GDF2, GDF5, GDF9, GDI1, GDI2, GDNF, GDPD1, GDPD3, GDPD5, GDPGP1,
GEM, GEMIN2, GEMIN4, GEMIN5, GEMIN6, GEMIN7, GEMIN8, GEMIN8P4, GEN1, GET3, GET4, GFAP, GFER, GFI1, GFI1B, GFM1, GFM2, GFOD1, GFOD2, GFPT1, GFPT2, GFRA2, GFRAL, GGA1, GGA2,
GGA3, GGACT, GGCT, GGCX, GGH, GGN, GGNBP2, GGPS1, GGT5, GGT6, GGT7, GGTA1P, GGTLC2, GH1, GH2, GHDC, GHITM, GHR, GHRL, GHSR, GID4, GID8, GIGYF1, GIGYF2, GIMAP1,
GIMAP2, GIMAP3P, GIMAP4, GIMAP5, GIMAP8, GIN1, GINM1, GINS1, GINS2, GINS3, GINS4, GIPC1, GIPC2, GIPR, GIT2, GJA1, GJA10, GJA3, GJA4, GJA8, GJC1, GJC3, GJD3, GK, GK5,
GKAP1, GLA, GLB1, GLB1L, GLCCI1, GLCE, GLDC, GLE1, GLG1, GLI1, GLI2, GLI4, GLIPR1, GLIPR1L1, GLIPR1L2, GLIS2, GLMN, GLMP, GLO1, GLOD4, GLOD5, GLP2R, GLRA1, GLRA2, GLRB,
GLRX, GLRX2, GLRX3, GLRX5, GLS, GLT8D1, GLT8D2, GLTP, GLTPD2, GLUD1, GLUD2, GLUL, GLYATL3, GLYCTK, GLYR1, GM2A, GMCL1, GMCL2, GMDS, GMEB1, GMEB2, GMFB, GMFG, GMIP, GMNN,
GMPPA, GMPR, GMPR2, GMPS, GNA12, GNA13, GNAI1, GNAI2, GNAI3, GNAO1, GNAQ, GNAS, GNAT1, GNAZ, GNB1, GNB1L, GNB2, GNB4, GNB5, GNE, GNG10, GNG11, GNG12, GNG2, GNG5,
GNGT2, GNL2, GNL3, GNMT, GNPAT, GNPDA1, GNPDA2, GNPNAT1, GNPTAB, GNPTG, GNRHR2, GNS, GOLGA1, GOLGA2, GOLGA3, GOLGA4, GOLGA5, GOLGA7, GOLGA8A, GOLGB1, GOLIM4, GOLM1, GOLM2, GOLPH3, GOLPH3L,
GOLT1B, GON4L, GON7, GOPC, GORAB, GORASP1, GORASP2, GOSR1, GOSR2, GOT1, GOT1L1, GOT2, GP1BB, GP5, GP6, GPAA1, GPALPP1, GPAM, GPAT3, GPAT4, GPATCH1, GPATCH11, GPATCH2L, GPATCH4, GPATCH8,
GPBAR1, GPBP1, GPBP1L1, GPC1, GPC2, GPC5, GPC6, GPCPD1, GPD1L, GPD2, GPER1, GPHN, GPHRA, GPHRB, GPI, GPKOW, GPLD1, GPM6A, GPN1, GPN2, GPN3, GPR107, GPR108, GPR132, GPR137,
GPR137C, GPR141, GPR142, GPR143, GPR146, GPR15, GPR152, GPR155, GPR157, GPR160, GPR161, GPR171, GPR176, GPR179, GPR18, GPR180, GPR183, GPR19, GPR3, GPR33, GPR34, GPR35, GPR37L1, GPR55, GPR63,
GPR65, GPR68, GPR75, GPR83, GPR84, GPR85, GPRC5A, GPRC5B, GPRIN1, GPSM2, GPX4, GPX5, GPX7, GPX8, GRAMD1A, GRAMD1B, GRAMD1C, GRAMD2A, GRAMD2B, GRB10, GRB2, GREM1, GREM2, GRHPR, GRID2,
GRIK1-AS2, GRIK4, GRIN1, GRIN2A, GRIN3B, GRIPAP1, GRK2, GRK3, GRK4, GRK5, GRK6, GRK7, GRM1, GRM3, GRM4, GRM8, GRN, GRPEL1, GRPEL2, GRPR, GRSF1, GRTP1, GRWD1, GSAP, GSDMD,
GSE1, GSG1, GSK3A, GSK3B, GSKIP, GSPT1, GSR, GSS, GSTA4, GSTCD, GSTK1, GSTM2, GSTM4, GSTO1, GSTP1, GSTT1, GSTT2, GSTZ1, GSX1, GTF2A1, GTF2A1L, GTF2A2, GTF2B, GTF2E1, GTF2E2,
GTF2F1, GTF2F2, GTF2H1, GTF2H2, GTF2H2C, GTF2H2C_2, GTF2H3, GTF2H5, GTF2I, GTF2IRD1, GTF2IRD2B, GTF3A, GTF3C1, GTF3C2, GTF3C3, GTF3C4, GTF3C5, GTF3C6, GTPBP1, GTPBP10, GTPBP2, GTPBP3, GTPBP4, GTPBP8, GTSE1,
GTSE1-DT, GTSF1, GUCD1, GUCY1A1, GUF1, GUK1, GULP1, GUSB, GUSBP1, GUSBP11, GUSBP4, GUSBP5, GXYLT1, GXYLT2, GYG1, GYPA, GYPB, GYPC, GYPE, GYS1, GZMK, GZMM, H1-0, H1-1, H1-10,
H1-10-AS1, H1-2, H1-3, H1-4, H1-8, H1-9P, H2AC1, H2AC11, H2AC12, H2AC13, H2AC14, H2AC15, H2AC16, H2AC17, H2AC20, H2AC21, H2AC25, H2AC4, H2AC6, H2AC7, H2AC8, H2AJ, H2AX, H2AZ1, H2AZ2,
H2BC1, H2BC10, H2BC11, H2BC12, H2BC13, H2BC14, H2BC15, H2BC17, H2BC21, H2BC26, H2BC3, H2BC4, H2BC5, H2BC7, H2BC8, H2BC9, H3-3A, H3-3B, H3-4, H3C1, H3C10, H3C11, H3C12, H3C2, H3C3,
H3C4, H3C6, H3C7, H3C8, H3P6, H4C1, H4C11, H4C12, H4C13, H4C16, H4C2, H4C3, H4C4, H4C5, H4C6, H4C8, H4C9, H6PD, HAAO, HABP2, HACD1, HACD2, HACD3, HACD4, HACE1,
HACL1, HACL2, HADH, HADHA, HADHB, HAGH, HAP1, HAPLN1, HAPLN2, HAPLN3, HAPSTR1, HARBI1, HARS1, HARS2, HAS2, HAS3, HASPIN, HAT1, HAUS1, HAUS2, HAUS3, HAUS4, HAUS5, HAUS6, HAUS7,
HAUS8, HAVCR2, HAX1, HBA1, HBBP1, HBE1, HBEGF, HBG1, HBG2, HBP1, HBQ1, HBS1L, HCAR1, HCAR2, HCAR3, HCCS, HCFC1, HCFC1R1, HCFC2, HCG11, HCG18, HCG25, HCK, HCN3, HCRT,
HCST, HDAC1, HDAC11, HDAC2, HDAC3, HDAC4, HDAC5, HDAC6, HDAC7, HDAC8, HDC, HDDC2, HDDC3, HDGF, HDGFL2, HDGFL3, HDHD2, HDHD3, HDHD5, HDHD5-AS1, HDIP1, HDLBP, HEATR1, HEATR3, HEATR5A,
HEATR5B, HEATR6, HEBP2, HECA, HECTD1, HECTD2, HECTD3, HECTD4, HECW1, HEG1, HELB, HELLS, HELQ, HELZ, HELZ2, HEMGN, HEMK1, HEMK2, HENMT1, HEPH, HEPHL1, HEPN1, HERC1, HERC3, HERC4,
HERC6, HERPUD1, HERPUD2, HES1, HES3, HES4, HES6, HES7, HEXA, HEXA-AS1, HEXB, HEXD, HEXIM1, HEXIM2, HEY1, HEY2, HEYL, HFE, HFM1, HGF, HGS, HGSNAT, HHAT, HHEX, HHIP,
HIBADH, HIBCH, HIC1, HIC2, HID1, HIF1A, HIF1A-AS2, HIF1AN, HIGD1A, HIGD1B, HIGD2A, HIGD2B, HIKESHI, HILPDA, HINFP, HINT1, HINT2, HINT3, HIP1, HIP1R, HIPK1, HIPK2, HIPK3, HIRA, HIRIP3,
HIVEP1, HIVEP2, HIVEP3, HJURP, HK1, HK2, HLA-A, HLA-DMB, HLA-DOB, HLA-DQA1, HLA-DRA, HLA-G, HLCS, HLF, HLTF, HLX, HM13, HMBOX1, HMBS, HMCES, HMG20A, HMG20B, HMGA1, HMGB1, HMGB2,
HMGB3P1, HMGCL, HMGCLL1, HMGCR, HMGCS1, HMGN1, HMGN2, HMGN3, HMGN4, HMGN5, HMGXB3, HMGXB4, HMMR, HMOX1, HMOX2, HMSD, HMX3, HNF1A-AS1, HNF1B, HNMT, HNRNPA0, HNRNPA1, HNRNPA1L2, HNRNPA1P10, HNRNPA2B1,
HNRNPA3, HNRNPAB, HNRNPC, HNRNPD, HNRNPDL, HNRNPF, HNRNPH1, HNRNPH2, HNRNPH3, HNRNPK, HNRNPL, HNRNPLL, HNRNPM, HNRNPR, HNRNPU, HNRNPUL1, HNRNPUL2, HNRNPUL2-BSCL2, HOMER1, HOMEZ, HOOK2, HOOK3, HORMAD1, HORMAD2, HOTAIR,
HOXA1, HOXA10, HOXA10-HOXA9, HOXA11, HOXA11-AS, HOXA2, HOXA3, HOXB1, HOXB2, HOXB4, HOXB5, HOXB8, HOXB9, HOXC10, HOXC12, HOXC4, HOXC5, HOXC6, HOXC9, HOXD4, HOXD8, HP1BP3, HPCA, HPCAL1, HPD,
HPDL, HPF1, HPGD, HPN, HPRT1, HPS3, HPS4, HPS5, HPS6, HPSE, HPX, HPYR1, HRAS, HRC, HRH1, HRH4, HRNR, HROB, HS1BP3, HS2ST1, HS3ST3A1, HS3ST3B1, HS6ST1, HSBP1, HSBP1L1,
HSCB, HSD11B1, HSD11B1L, HSD17B1, HSD17B10, HSD17B11, HSD17B12, HSD17B14, HSD17B4, HSD17B6, HSD17B7, HSD3B2, HSD3B7, HSD52, HSDL1, HSDL2, HSF1, HSF2, HSF2BP, HSH2D, HSP90AA1, HSP90AB1, HSP90B1, HSPA13, HSPA14,
HSPA1L, HSPA2, HSPA4, HSPA4L, HSPA5, HSPA8, HSPA9, HSPB1, HSPB6, HSPB9, HSPBAP1, HSPBP1, HSPD1, HSPE1, HSPE1-MOB4, HSPG2, HSPH1, HTATIP2, HTR2B, HTR3A, HTR5A, HTR7, HTRA2, HTRA4, HTT,
HTT-AS, HUNK, HUS1, HUWE1, HYAL1, HYAL2, HYAL3, HYAL4, HYAL6P, HYCC1, HYCC2, HYI, HYKK, HYLS1, HYMAI, HYOU1, HYPK, IARS1, IARS2, IBA57, IBTK, ICA1, ICA1L, ICAM1, ICAM2,
ICAM4, ICAM5, ICE1, ICE2, ICMT, ICOSLG, ID1, ID2, ID3, IDE, IDH1, IDH2, IDH3A, IDH3B, IDH3G, IDI1, IDNK, IDUA, IER2, IER3, IER3IP1, IER5, IER5L, IFFO1, IFI16,
IFI27, IFI27L1, IFI27L2, IFI30, IFI35, IFI44L, IFI6, IFIT1, IFIT2, IFIT5, IFITM1, IFITM10, IFITM2, IFITM5, IFNA13, IFNA2, IFNA4, IFNAR1, IFNAR2, IFNG, IFNGR1, IFNGR2, IFNL3, IFNLR1, IFRD1,
IFRD2, IFT122, IFT140, IFT172, IFT20, IFT25, IFT38, IFT46, IFT52, IFT74, IFT80, IFT81, IFT88, IFTAP, IGBP1, IGDCC4, IGF1, IGF1R, IGF2BP1, IGF2BP2, IGF2BP3, IGF2R, IGFBP2, IGFBP4, IGFBP6,
IGFLR1, IGHMBP2, IGSF1, IGSF9, IGSF9B, IHO1, IK, IKBIP, IKBKB, IKBKE, IKBKG, IKZF1, IKZF2, IKZF3, IKZF4, IKZF5, IL10, IL10RA, IL10RB, IL11RA, IL12B, IL12RB1, IL13, IL13RA1, IL13RA2,
IL15, IL15RA, IL17B, IL17C, IL17D, IL17RA, IL17RC, IL17RD, IL17RE, IL18, IL18R1, IL18RAP, IL1R2, IL1RAP, IL1RAPL2, IL20, IL20RB, IL21R, IL22RA2, IL23A, IL23R, IL27, IL27RA, IL2RA, IL2RB,
IL2RG, IL33R, IL34, IL36B, IL36G, IL3RA, IL4, IL40, IL4I1, IL4R, IL5RA, IL6, IL6R, IL6ST, IL7, IL7R, IL9, ILF2, ILF3, ILK, ILKAP, ILRUN, IMMP1L, IMMP2L, IMMT,
IMP3, IMP4, IMPA1, IMPA2, IMPACT, IMPDH1, IMPDH2, INAFM1, INAVA, INCA1, INCENP, ING1, ING2, ING3, ING4, ING5, INGX, INHA, INHBC, INHBE, INIP, INKA1, INKA2, INO80, INO80B,
INO80B-WBP1, INO80C, INO80D, INO80E, INPP4A, INPP5A, INPP5B, INPP5D, INPP5F, INPP5K, INPPL1, INSIG1, INSIG2, INSM2, INSR, INSYN2B, INTS1, INTS10, INTS12, INTS13, INTS15, INTS2, INTS3, INTS4, INTS5,
INTS6, INTS6L, INTS7, INTS8, INTS9, INVS, IP6K2, IPMK, IPO11, IPO13, IPO4, IPO7, IPO8, IPO9, IPPK, IQCB1, IQCC, IQCE, IQCF4P, IQCH, IQCK, IQCN, IQGAP1, IQGAP2, IQGAP3,
IQSEC1, IQUB, IRAG1-AS1, IRAG2, IRAK1, IRAK1BP1, IRAK2, IRAK4, IREB2, IRF1, IRF2, IRF2BP1, IRF2BP2, IRF2BPL, IRF3, IRF4, IRF6, IRF7, IRF9, IRGC, IRGM, IRGQ, IRS1, IRS2, IRX3,
IRX4, IRX5, ISCA1, ISCU, ISG20, ISG20L2, ISL2, ISLR2, ISOC1, ISOC2, IST1, ISY1, ISY1-RAB43, ISYNA1, ITCH, ITFG1, ITFG2, ITGA10, ITGA2B, ITGA3, ITGA4, ITGA5, ITGA6, ITGA9, ITGAL,
ITGAM, ITGAV, ITGB1, ITGB1BP1, ITGB1BP2, ITGB2, ITGB3, ITGB3BP, ITGB4, ITGB5, ITGB8, ITK, ITLN2, ITM2A, ITM2B, ITM2C, ITPA, ITPK1, ITPK1-AS1, ITPKA, ITPKB, ITPKC, ITPR1, ITPR2, ITPR3,
ITPRIP, ITPRIPL2, ITSN1, ITSN2, IVNS1ABP, IZUMO1, IZUMO2, IZUMO4, JADE1, JADE2, JADE3, JAG1, JAGN1, JAK2, JAK3, JAKMIP1, JAM2, JARID2, JCHAIN, JDP2, JHY, JKAMP, JMJD1C, JMJD4, JMJD6,
JMJD7, JMJD7-PLA2G4B, JMJD8, JMY, JOSD1, JOSD2, JPH3, JPT1, JPT2, JPX, JRK, JRKL, JSRP1, JTB, JUN, JUNB, JUND, JUP, KANK1, KANK2, KANK3, KANSL1, KANSL1L, KANSL2, KANSL3,
KARS1, KASH5, KAT14, KAT2A, KAT2B, KAT5, KAT6A, KAT6B, KAT7, KAT8, KATNA1, KATNAL1, KATNAL2, KATNB1, KATNBL1, KATNIP, KAZALD1, KAZN, KBTBD2, KBTBD3, KBTBD4, KBTBD6, KBTBD7, KBTBD8, KCNA7,
KCNAB2, KCNC3, KCNC4, KCND1, KCND3, KCNE1, KCNE5, KCNG3, KCNH1, KCNH2, KCNH3, KCNH4, KCNH5, KCNH6, KCNH8, KCNIP2, KCNJ10, KCNJ11, KCNJ18, KCNJ2, KCNJ6, KCNJ8, KCNK1, KCNK5, KCNK6,
KCNMB4, KCNN1, KCNN2, KCNN3, KCNN4, KCNQ1OT1, KCNQ5, KCNRG, KCNT1, KCNT2, KCNU1, KCNV2, KCTD10, KCTD11, KCTD13, KCTD15, KCTD16, KCTD18, KCTD19, KCTD2, KCTD20, KCTD21, KCTD3, KCTD5, KCTD6,
KCTD7, KCTD9, KDELR1, KDELR2, KDELR3, KDM1A, KDM1B, KDM2A, KDM2B, KDM3A, KDM3B, KDM4A, KDM4B, KDM4C, KDM4D, KDM5A, KDM5B, KDM5C, KDM6A, KDM6B, KDM7A, KDM8, KDSR, KEAP1, KEL,
KGD4, KHDC1, KHDC1L, KHDC4, KHDRBS1, KHK, KHNYN, KHSRP, KIAA0040, KIAA0232, KIAA0319, KIAA0319L, KIAA0408, KIAA0513, KIAA0586, KIAA0753, KIAA0825, KIAA0930, KIAA1143, KIAA1191, KIAA1328, KIAA1549, KIAA1586, KIAA1755, KIAA1958,
KIAA2013, KICS2, KIDINS220, KIF11, KIF13A, KIF13B, KIF14, KIF15, KIF16B, KIF18A, KIF18B, KIF1B, KIF1C, KIF20A, KIF20B, KIF21A, KIF22, KIF23, KIF24, KIF26B, KIF27, KIF2A, KIF2C, KIF3A, KIF3B,
KIF3C, KIF4A, KIF5B, KIF6, KIF7, KIF9, KIFAP3, KIFBP, KIFC1, KIFC2, KIFC3, KIN, KISS1R, KIT, KIZ, KLC1, KLC2, KLC3, KLC4, KLF1, KLF10, KLF11, KLF12, KLF13, KLF14,
KLF15, KLF16, KLF2, KLF3, KLF4, KLF5, KLF6, KLF7, KLF8, KLF9, KLHDC1, KLHDC10, KLHDC2, KLHDC3, KLHDC4, KLHDC8B, KLHDC9, KLHL10, KLHL11, KLHL12, KLHL14, KLHL15, KLHL17, KLHL18, KLHL20,
KLHL21, KLHL22, KLHL24, KLHL25, KLHL26, KLHL27, KLHL28, KLHL3, KLHL30, KLHL31, KLHL32, KLHL36, KLHL40, KLHL5, KLHL6, KLHL7, KLHL8, KLHL9, KLK1, KLK10, KLK12, KLK13, KLK8, KLKP1, KLLN,
KLRB1, KLRG1, KLRG2, KMO, KMT2A, KMT2C, KMT2D, KMT2E, KMT5A, KNL1, KNOP1, KNSTRN, KNTC1, KPNA1, KPNA2, KPNA3, KPNA4, KPNA5, KPNA6, KPNA7, KPNB1, KPTN, KRABD3, KRAS, KRCC1,
KREMEN2, KRI1, KRIT1, KRR1, KRT10, KRT12, KRT13, KRT18, KRT19, KRT2, KRT20, KRT222, KRT24, KRT25, KRT3, KRT36, KRT8, KRT86, KRTAP10-6, KRTAP12-2, KRTAP19-1, KRTAP22-2, KRTAP3-2, KRTAP5-8, KRTCAP2,
KRTCAP3, KSR1, KTI12, KTN1, KTN1-AS1, KXD1, KYAT1, KYAT3, KYNU, L2HGDH, L3HYPDH, L3MBTL2, L3MBTL3, LACC1, LACTB, LACTB2, LAG3, LAGE3, LALBA, LAMA1, LAMA5, LAMB2, LAMB3, LAMB4, LAMC3,
LAMP1, LAMP2, LAMP3, LAMTOR1, LAMTOR2, LAMTOR3, LAMTOR4, LAMTOR5, LANCL1, LANCL2, LAP3, LAPTM4A, LAPTM4B, LAPTM5, LARGE1, LARGE2, LARP1B, LARP4, LARP7, LARS1, LARS2, LAS1L, LASP1, LAT2, LATS1,
LATS2, LBH, LBP, LBR, LBX2, LCA5, LCA5L, LCAT, LCK, LCLAT1, LCMT1, LCMT2, LCN15, LCN2, LCN8, LCOR, LCORL, LCP1, LCP2, LCTL, LDAH, LDB1, LDHA, LDHB, LDLR,
LDLRAP1, LEF1, LEFTY2, LEKR1, LEMD2, LEMD3, LENEP, LENG1, LENG8, LENG9, LEO1, LEPR, LEPROT, LEPROTL1, LETM1, LETM2, LETMD1, LGALS1, LGALS12, LGALS14, LGALS17A, LGALS2, LGALS4, LGALS8, LGALS8-AS1,
LGALSL, LGI1, LGI4, LGMN, LGR4, LGR5, LGR6, LHFPL6, LHPP, LHX1, LHX4, LHX5, LHX6, LIAS, LIAT1, LIG1, LIG3, LIG4, LILRA2, LILRA4, LILRB1, LILRB3, LIMA1, LIMD1, LIMK2,
LIMS1, LIN28B, LIN37, LIN52, LIN54, LIN7B, LIN7C, LIN9, LINC00111, LINC00115, LINC00173, LINC00174, LINC00200, LINC00221, LINC00235, LINC00273, LINC00309, LINC00324, LINC00339, LINC00426, LINC00466, LINC00467, LINC00471, LINC00475, LINC00482

Gene list: ZNF384
zinc finger protein 384. This gene encodes a C2H2-type zinc finger protein, which may function as a transcription factor. This gene also contains long CAG trinucleotide repeats that encode consecutive glutamine residues. The protein appears to bind and regulate the promoters of the extracellular matrix genes MMP1, MMP3, MMP7 and COL1A1. Studies in mouse suggest that nuclear matrix transcription factors (NP/NMP4) may be part of a general mechanical pathway that couples cell construction and function during extracellular matrix remodeling. Alternative splicing results in multiple transcript variants. Recurrent rearrangements of this gene with the Ewing's sarcoma gene, EWSR1 on chromosome 22, or with the TAF15 gene on chromosome 17, or with the TCF3 (E2A) gene on chromosome 19, have been observed in acute leukemia. A related pseudogene has been identified on chromosome 7. [provided by RefSeq, Apr 2011] (NCBI Entrez Gene Database, 171017)
Link: http://www.ncbi.nlm.nih.gov/gene/171017
